# ciliopathy

Organism: Saccharomyces cerevisiae S288C
Source: Alliance of Genome Resources disease annotations
Evidence codes: IEA electronic annotation

A syndrome associated with mutations encoding defective proteins, which result in either abnormal function formation or function of cilia.

Associated genes (1):
- KIC1 (putative serine/threonine protein kinase KIC1): implicated via orthology, IEA based on gck-2 (Cel)

Further genes annotated to more specific terms (7):
TUB2 APL1 APL2 SIS1 HCM1 KEX2 CCT5

Identifier: DOID:0060340
Synonyms: ciliopathies
Parent terms: is a monogenic disease; is a syndrome; is a Multiple Abnormalities
Child terms with annotated genes: Bardet-Biedl syndrome (1); Ciliary Motility Disorders (6)
